Organism: Homo sapiens
Source: miEAA, NPInter mature

microRNAs (8):
hsa-miR-154-3p, hsa-miR-301a-3p, hsa-miR-4782-5p, hsa-miR-19b-1-5p, hsa-miR-543, hsa-miR-301b-3p, hsa-miR-1197, hsa-miR-219a-5p

microRNA set: PHF11
